# Mero-25

Organism: Homo sapiens
Source: Enrichr library DepMap CRISPR GeneDependency CellLines 2023
Set type: genes whose CRISPR knockout reduces the fitness of a cancer cell line
Resource: https://depmap.org/

Genes (305):
AAAS, ACTR5, ADAT2, ADH5, AHCYL1, AK2, ALG10B, ALX3, AMBRA1, ANTXRL, AQP12B, AQP7, ASF1A, ATAD5, ATP5MGL, ATP5PO, ATXN10, BLM, BRAT1, BTAF1, C18ORF21, C1D, C1QTNF1, C3orf38, C9orf78,
CA5A, CAB39, CALML6, CAND1, CBLL1, CCDC137, CDCA3, CEND1, CEP131, CIT, CNN2, COASY, COG5, COG7, COMMD3, COX5B, COXFA4, CPAMD8, CPNE7, CRAMP1, CRYGD, CSDE1, CUL2, CWC25, CXCL1,
CYP4F11, CYP4F12, DAXX, DCP2, DCPS, DDA1, DDX1, DLGAP5, DNAJB6, DNAJC2, DND1, DNLZ, DPH1, DPH2, DRAP1, DSTN, DUXA, EAF1, EDC4, EEFSEC, EIF5AL1, EIPR1, ELOF1, EME1, ENO1,
EP300, ERCC4, EXOC4, FAAP100, FAAP20, FAM50A, FANCA, FANCD2, FANCI, FBXL18, FERMT2, FIS1, FLCN, FLOT1, FRG2C, FSCN2, FTCD, GET1, GET4, GMNN, GNB1, GOLGA6L6, GPAT2, GPR137, GTSE1,
H2AC7, H2BC3, HEATR3, HEMK2, HNRNPA1, HSF1, ICE2, IDH3A, IFITM2, IGLON5, IKBKG, IMMT, IMPDH1, IMPDH2, INS, INTS13, INTS14, INTS15, ITGB1, ITPA, KAT7, KATNB1, KCTD10, KDM8, KIF14,
KNTC1, KRABD5, KRTAP10-9, KRTAP5-1, KRTAP5-3, LCE1B, LIN37, LIN54, LLPH, LMNA, LMTK1, LRRC37A3, LRRC37B, LSM12, MAP1LC3B, MAP3K7, MAPKAP1, MAPRE1, MARCHF9, MARK2, MEN1, METTL1, MIOS, MRE11, MRPL12,
MRPL28, MRPS17, MSL1, MT1G, MT2A, MTRF1L, MUS81, MYO1H, MYRF, MYT1L, NASP, NCKAP1, NDE1, NDUFA13, NDUFA8, NDUFB2, NDUFB4, NMNAT1, NRDC, NSMCE2, NUP188, NUP35, NUP37, NWD1, ODR4,
OLFML3, OR10H1, OR10H2, OR10H5, OR1E2, OR4C46, ORC3, OST4, PAK2, PARD6B, PDCD6, PLG, PMM2, PNISR, PNKP, POLR1G, POLR2M, POT1, PPY, PRKCI, PRPF39, PRRC2A, PRUNE1, PSMG1, PTBP1,
PTP4A1, RAB6A, RAB7A, RAC3, RANBP1, RBIS, RBSN, RCC1L, RELA, REV1, RGP1, RHBDF1, RICTOR, RMI2, RNASEH2A, RNASEH2C, RNF31, RPL41, RPRD1B, RTRAF, SAP130, SEC62, SEPHS2, SETD2, SETD5,
SFTA2, SHLD2, SIVA1, SLC3A2, SLX4, SLX9, SMIM7, SMS, SOCS5, SPATA31A7, SPTSSA, STAMBP, STK11, STN1, STRIP1, SURF4, SUZ12, TACC3, TADA2A, TAF13, TBL1XR1, TEAD4, TEF, TEFM, TEN1,
TEPSIN, THAP12, THAP5, TLN1, TMCO6, TMEM230, TMSB10, TNNT2, TNPO1, TOR2A, TRAF2, TRAPPC13, TRAPPC2L, TRMT6, TRMT61A, TRNAU1AP, TSC22D2, TWF1, TXNRD1, UBA5, UBB, UBE2J2, UBE2S, UBE2T, UFC1,
UFL1, UFM1, UFSP2, USE1, USP1, USP18, UTP14A, VCL, VEZT, VPS16, VPS45, VPS52, VPS53, VPS54, VTI1B, WDR4, WDR48, WDR73, XRCC4, YAP1, YEATS2, YJEFN3, ZBTB12, ZC3H3, ZNF236,
ZNF285, ZNF322, ZNF511, ZNF91, ZNF98
